# PMC4288173-supp Gku1278 nar-02107-v-2014-File010.xlsx-Down In All Samples-Unnamed 3

Organism: Homo sapiens
Source: Enrichr library Rummagene signatures
Set type: gene sets mined from supplementary tables of open-access papers
Resource: https://rummagene.com/

Labelled down (601):
CA12, HOXB13, MRPS25, PIN1, TWIST2, TPGS2, IFT27, BOLA2B, AVEN, FAM110A, TCF3, DTD2, SLC30A6, LDB1, AGTRAP, EMILIN3, NOG, TIGD5, ETV4, TRIB1, DIAPH1, NOP9, FGF11, RRP36, TSPAN9,
IRAK1BP1, GPR162, CCDC32, NPTX2, PRPS1, DEPP1, MANBAL, COCH, METTL13, CMBL, TOMT, SLC1A1, MTHFSD, MOXD1, BCL2L13, CPT1C, CHST7, RHBDL3, SEC22B, DCTPP1, RNASEK, CNNM2, DFFA, KLHL22, CTSB,
CHRNA5, GALNT16, ISG20L2, PRDX2, WARS1, CTBP2, COL9A3, RPS26P11, CHCHD4, PRKAR1B, PELI3, VDAC1, IQCK, ATP6V0E2, LY6E, EME2, SLC10A4, CYB5D2, CNTFR, GLRX, RHBDD2, LACTB2, DLX4, HOMEZ, TMEM218,
ATF7, SRSF9, AIFM2, NREP, TSPAN31, B9D1, RRS1, HSD17B6, HIBCH, RAMP1, DLL3, SLC35B2, CSF1, NQO1, SPHK1, GINS2, ENHO, OSCP1, TRNP1, CCDC167, OXLD1, WT1, EIF4EBP1, HIBADH, SLC1A5,
LRRC34, RBP4, SALL2, HSPA12A, FZD9, EFCAB11, RPS26, FXYD6P3, RPE, ST6GALNAC3, COMMD3, HEY2, CLBA1, CCDC97, BRD3OS, TMEM98, RCC2, TMEM132A, CBARP, TLCD1, MIEN1, ZC3H10, EGLN3, PYCR3, NHERF1,
HOXB9, MAFA, KCNG1, CYREN, KCTD1, SPSB4, JMJD4, NRSN2, SORD, PPP2R2C, HS3ST3A1, CAPN5, PCYT1B, SNAI1, USF1, GPR153, DRC9, RNFT2, OIP5, CYB561A3, RPUSD1, SMOC1, MRPS12, WNT10B, ASTN2,
CRLF1, SUMF2, ABRAXAS1, KDM1B, FLYWCH2, PSAT1, CALML4, DLX3, METTL1, ABTB2, NDUFAF3, SLC6A9, ITPK1, ARID5A, PDLIM2, TRIB2, VDAC2, VPS25, MIMS2, WIPF1, BCCIP, MEF2B, NHERF2, ABTB3, CAPNS1,
AP5S1, GCLM, IARS1, CCDC69, SPSB2, TMEM97, ACAD11, DUSP18, NOL3, TMEM106C, NFATC1, KRIT1, PDGFB, KDELR3, TIMCC, AMACR, EBP, PIR, PLLP, RWDD2B, ETV5, FLI1, ACTR2, CENPS-CORT, SLC25A45,
COMMD1, ADI1, SLC35A4, SPC24, SLC2A6, TIRAP, ELOVL6, NRN1, PLEKHB1, SIL1, ATF5, RTL8B, SLC29A4, STOX1, CBS, EPHA8, NUDT16, SYT17, BARX2, CLN5, ASAH1, PITPNC1, MFSD11, BFSP1, RGP1,
PHYH, TUBA4A, MRRF, GLMP, POLL, NUPR1, LIMD2, DOLK, RPS6KL1, PLOD2, REEP6, MED29, PSMD1, ZDHHC24, ZP3, PDE3B, ID4, H1-10, CCDC3, QPRT, NIT1, ACTA2, B4GALNT1, MAVS, SMUG1,
PIERCE1, BIN1, FADD, ZDHHC3, BAG2, SRD5A3, FAAP100, PPP1R3F, LRTOMT, ZDHHC14, PPIC, CENPM, LAYN, LAMB1, AIF1L, BZW2, ETFB, PLPPR2, SLC7A8, LRP10, PIGM, CITED1, BACE1, GDPGP1, SUSD3,
MAGIX, CMTM7, AGPAT2, CREG1, FOXO4, INHBB, BORCS8, TMEM8B, CYSRT1, SCLY, CD276, OSGEPL1, XXYLT1, EFNB3, COMMD9, SERPINE2, CHAC1, LNP1, SYNDIG1, DET1, GSTZ1, EXOSC3, NEIL2, CTXN1, CA2,
CXCL12, PIGV, OPA3, AGAP3, MESP2, CISD3, TSEN15, VAX2, SNAPC3, FAR2, ANXA11, NUDT18, DEF8, ATOH8, CBX6, PTGR3, PKIG, FOXD2, IFNAR2, DOHH, FUOM, CRYL1, PANX2, RBM19, SLC19A1,
HMGCL, VAC14, SYNGR1, RGS16, LENG9, OAF, MXRA7, TMEM150A, BORCS8-MEF2B, DYNC2LI1, EXTL2, TNFSF9, TRAPPC5, ALYREF, PEMT, PGF, STEAP3, SDHC, MMP17, NME5, SLC43A2, MYH14, CCDC92, APCDD1, MARCKSL1,
GPX3, SAPCD2, MED20, MEAK7, RNF41, PGLS, SEC31A, LAMTOR1, TAX1BP3, BOLA2, SLC16A2, TMEM222, PTGES2, HAX1, SLC1A3, GNB1L, HAND1, SLC50A1, SLC25A10, TBX3, ENDOD1, SUOX, GDF11, EMILIN2, MMAB,
GM2A, PEX19, TMEM130, ECHDC1, TTLL1, SLC25A43, LRRC61, SPG21, EMB, PAICS, PLPP7, NXPH4, CDC42EP2, EHD3, MTFR1, TST, ARRB1, MRPL43, RABL6, RTL8A, GATA2, LRRC20, ATP5MC1, PDX1, TUBGCP4,
ZNHIT2, PTP4A3, CDKN3, PIGU, IQSEC2, NPL, SHLD1, MYBBP1A, PSENEN, COA4, CDH23, TMEM177, TOX2, ASB13, ARF3, LOXL1, HNRNPAB, NKX2-2, GLA, ECE2, RARA, HSPB8, CCNH, PAQR8, GPATCH4,
KCNAB2, SOBP, EIF4EBP3, RNF122, PRMT6, COLEC12, ADGRL1, GPR160, VMP1, REX1BD, DLX1, KPNB1, ZNF76, SNX33, GEMIN7, TPMT, ALDOA, ABHD11, KCNC4, FKBP5, RARG, PRAF2, ABCD1, ASRGL1, SMIM12,
GINS4, RPP40, PECR, HTRA3, TMEM266, ORAI1, SLIT2, EARS2, DRC8, RFLNB, TEX19, LIMK1, IDH2, SIGMAR1, CBR3, KLHDC9, GAREM2, CENPS, USB1, LBX1, HMOX1, TSACC, OGG1, OTUD5, CPLANE2,
BORCS5, TROAP, UROS, TMEM138, TP53I11, FBXO44, DCPS, SPRYD4, TMEM171, ADCK1, GMPR, IGFLR1, MTFP1, H2AX, STX17, TM9SF1, MFSD12, MMACHC, ASNS, CCDC71, RANBP1, SPATA33, DESI1, ADAMTS1, CHST14,
ZNRD2, CTNS, METTL23, TMEM234, HOXC5, TMEM53, CHCHD10, RASL11A, MARVELD1, RPL39L, NRTN, HOXC8, CEBPB, GBA1, TSPAN18, EDEM2, TUBB2B, ZNF358, GBGT1, PRRX2, LYRM1, RTL8C, HOXB6, NKAIN1, SHMT1,
TYSND1, SUGCT, AP1S2, TMEM223, EPN1, PLAC1, CFAP300, RNF26, SLC38A10, PEX10, FUS, FXYD6, NUDT7, GPR146, NLRX1, ST3GAL3, GPRC5B, TMEM214, DNPH1, ASF1B, GPN2, GYPC, BAX, ELP6, RPEL1,
PPP1R14C, SMIM29, S100A4, SNRNP27, CTNNBIP1, MED28, TMEM51, SETD6, IGF2BP2, AOPEP, RGS20, PEF1, PCK2, SLC16A13, URM1, ORMDL2, LHPP, COL26A1, TIMM10, TESC, EYA4, ID1, TMEM37, SLC38A6, TMEM230,
VAX1, TMEM256, PIGN, CCDC86, POLR3D, NAA40, ADGRG2, KCTD17, THTPA, OPN3, MYO1D, CHMP6, CCDC8, TPGS1, ENTREP3, CCDC85B, FAM89B, RITA1, CYB561D2, HS1BP3, EXD2, TOMM22, MOCS1, SENP3, FBXO22,
MARS2

Study: PMC4288173
